GO term: negative regulation of erythrocyte differentiation
Species: Macaca mulatta
Database: Gene Ontology annotations
Description: Any process that stops, prevents, or reduces the frequency, rate or extent of erythrocyte differentiation.
Identifier: GO:0045647
Synonyms: down regulation of erythrocyte differentiation; down-regulation of erythrocyte differentiation; downregulation of erythrocyte differentiation; negative regulation of RBC differentiation; negative regulation of red blood cell differentiation
Parent terms: is a negative regulation of myeloid cell differentiation; is a regulation of erythrocyte differentiation
Regulates: negatively regulates erythrocyte differentiation
Aspect: biological process
Evidence codes: IEA electronic annotation

Genes annotated directly: involved in, IEA (7):
- MAFB (MAF bZIP transcription factor B)
- LDB1 (LIM domain binding 1)
- ZFP36L1 (ZFP36 ring finger protein like 1)
- HOXA5 (homeobox A5)
- ZFP36 (ZFP36 ring finger protein)
- KLF13 (KLF transcription factor 13)
- HSPA9 (heat shock protein family A (Hsp70) member 9)
